Hypopigmentation
Rattus norvegicus, Rat Genome Database disease ontology annotations

A condition caused by a deficiency or a loss of melanin pigmentation in the epidermis, also known as hypomelanosis. Hypopigmentation can be localized or generalized, and may result from genetic defects, trauma, inflammation, or infections.

Identifier: DOID:9005660
Synonyms: Hypomelanoses; Hypomelanosis
Parent terms: is a pigmentation disease
Child terms with annotated genes: vitiligo (53); hypomelanosis of Ito (1); Cole Disease (1); Albinism (77); ECTODERMAL DYSPLASIA WITH FACIAL DYSMORPHISM AND ACRAL, OCULAR, AND BRAIN ANOMALIES (1); HYPOPIGMENTATION, ORGANOMEGALY, AND DELAYED MYELINATION AND DEVELOPMENT (1); Leukonychia Totalis (2)
Evidence codes: IAGP association of genotype and phenotype; ISO sequence orthology

Genes annotated directly (7):
- Ednrb<sl>: IAGP PMID:26796131
- Rhoa (ras homolog family member A): ISO from CTD PMID:31570889
- Epg5 (ectopic P-granules 5 autophagy tethering factor): ISO from CTD PMID:23222957
- Mc1r (melanocortin 1 receptor): ISO PMID:11030758
- Rab27a (RAB27A, member RAS oncogene family): ISO PMID:12531900
- Ednrb (endothelin receptor type B): IAGP PMID:26796131
- Gli3 (GLI family zinc finger 3): ISO from CTD PMID:18397875

Further genes annotated to more specific terms (130):
Tyrp1, Snai2, Nod2, Tlr4, Myo5a, Tob2, Xiap, Rab38<ru>, Rnu6atac, Cd80, Card14, Nlrc4, Nfkb2, Nlrp3, Slc7a11, Stxbp2, Ifih1, Tgfb1, Oca2, Unc13d, Kxd1, Sgsh, Ticam1, Ttn, Rnaseh2a,
Cxcr4, Hps4, Mthfr, Nfe2l2, Tyr<em1Kyo>, Prf1, Foxd3, RT1-Bb, Itk, Vps33a, Slc45a2, Bloc1s4, Il4, Clnk, Ikbkg, Sh2d1a, Wdr45, Ifng, Pstpip1, Hgf, Smchd1, Lrmda, Gpr143, Hmgcr, Hspa1a,
Etv6, Ikzf4, Ap3b1, Frmd7, Sod2, Tyr, C3, Clcn7, Slc38a8, RT1-Db1, Cat, Tnf, Casp7, Cacna1f, Il1a, Hps6, Bloc1s5, Mlph, RT1-Ba, Nlrp1a, Slc24a5, Kit, Rab38, Champ1, Cd27,
Psmb8, Mitf, Bach2, Mvk, Ccr6, Dtnbp1, Ptpn22, Hps3, Zdhhc15, Nrl, Esr1, C4a, Ap3d1, Sting1, Tlr2, Hspa1b, Cd44, Foxp1, Mefv, Hps5, Il17a, Ccl5, Sla, Ctla4, Clu,
Col17a1, Plcd1, Dct, Bloc1s3, Bloc1s6, Slc7a7, Vdr, Cast, Hps1, Vps13b, Elane, Pik3r1, Enpp1, Dstyk, Il2, Il36rn, Apoe, Psmb9, Lyst, Nlrp12, Il13, Kdm6a, Mbl2, Rabggta, Lpin2,
Comt, Sh2b3, Tnfrsf1a, Stx11, Il1rn
